Gene set: GOBP_RESPONSE_TO_THYROID_HORMONE
Species: Mus musculus
Database: MSigDB 2026.2.Mm, GO biological process
Description: response to thyroid hormone
Exact source: GO:0097066

Members (21):
- Ctsh (cathepsin H)
- Hes1 (hes family bHLH transcription factor 1)
- Rdx (radixin)
- Hspa9 (heat shock protein family A (Hsp70) member 9)
- Tomm70a (translocase of outer mitochondrial membrane 70A)
- Gclm (glutamate-cysteine ligase, modifier subunit)
- Ctsb (cathepsin B)
- Ppargc1a (peroxisome proliferative activated receptor, gamma, coactivator 1 alpha)
- F7 (coagulation factor VII)
- Med1 (mediator complex subunit 1)
- Ctss (cathepsin S)
- Gh (growth hormone)
- Ghsr (growth hormone secretagogue receptor)
- Crls1 (cardiolipin synthase 1)
- Brd8 (bromodomain containing 8)
- Thrb (thyroid hormone receptor beta)
- Slc26a5 (solute carrier family 26, member 5)
- Gba1 (glucosylceramidase beta 1)
- Gclc (glutamate-cysteine ligase, catalytic subunit)
- Hpn (hepsin)
- Inhbb (inhibin beta-B)
